# MEL-HO

Organism: Homo sapiens
Source: Harmonizome dataset Sanger Dependency Map Cancer Cell Line Proteomics
Set type: cell line
Association: gene-cell line associations by differential expression of genes across cell lines
Measurement: protein expression by mass spectrometry

cell line derived from Melanoma Tumour (Cell Model Passports, SIDM00337)

Higher abundance (99):
- PTGR3 (prostaglandin reductase 3)
- FAHD2A (fumarylacetoacetate hydrolase domain containing 2A)
- SDCBP (syndecan binding protein)
- TGFBR2 (transforming growth factor beta receptor 2)
- SLC67A1 (solute carrier family 67 member 1)
- CSTB (cystatin B)
- CPQ (carboxypeptidase Q)
- RAB5B (RAB5B, member RAS oncogene family)
- SORT1 (sortilin 1)
- DDT (D-dopachrome tautomerase)
- ARFGAP1 (ARF GTPase activating protein 1)
- UPP1 (uridine phosphorylase 1)
- EGLN1 (egl-9 family hypoxia inducible factor 1)
- TOE1 (target of EGR1, exonuclease)
- SLC25A4 (solute carrier family 25 member 4)
- CPOX (coproporphyrinogen oxidase)
- CNP (2',3'-cyclic nucleotide 3' phosphodiesterase)
- ST3GAL6 (ST3 beta-galactoside alpha-2,3-sialyltransferase 6)
- ZC3H7B (zinc finger CCCH-type containing 7B)
- IGF2R (insulin like growth factor 2 receptor)
- MYO5A (myosin VA)
- CD63 (CD63 molecule)
- VAT1 (vesicle amine transport 1)
- CORO1B (coronin 1B)
- GHRH (growth hormone releasing hormone)
- ATP6V1G1 (ATPase H+ transporting V1 subunit G1)
- RSRC2 (arginine and serine rich coiled-coil 2)
- GSN (gelsolin)
- IDH3B (isocitrate dehydrogenase (NAD(+)) 3 non-catalytic subunit beta)
- RAB27A (RAB27A, member RAS oncogene family)
- PEPD (peptidase D)
- QDPR (quinoid dihydropteridine reductase)
- PANK4 (pantothenate kinase 4 (inactive))
- PMEL (premelanosome protein)
- SNCA (synuclein alpha)
- APOL4 (apolipoprotein L4)
- AKR1A1 (aldo-keto reductase family 1 member A1)
- CAPG (capping actin protein, gelsolin like)
- LGALS3 (galectin 3)
- MYO9B (myosin IXB)
- RHEB (Ras homolog, mTORC1 binding)
- PABPC1L (poly(A) binding protein cytoplasmic 1 like)
- HADHB (hydroxyacyl-CoA dehydrogenase trifunctional multienzyme complex subunit beta)
- GM2A (ganglioside GM2 activator)
- ATP6V0A1 (ATPase H+ transporting V0 subunit a1)
- ATP6V1H (ATPase H+ transporting V1 subunit H)
- FSAF1 (40S small subunit processome assembly factor 1)
- ZFYVE16 (zinc finger FYVE-type containing 16)
- ATP6V1B2 (ATPase H+ transporting V1 subunit B2)
- HEBP1 (heme binding protein 1)
- AMDHD2 (amidohydrolase domain containing 2)
- SCARB1 (scavenger receptor class B member 1)
- GSTO1 (glutathione S-transferase omega 1)
- ACSL3 (acyl-CoA synthetase long chain family member 3)
- CCDC33 (coiled-coil domain containing 33)
- WDFY1 (WD repeat and FYVE domain containing 1)
- UBL3 (ubiquitin like 3)
- ATP6V1E1 (ATPase H+ transporting V1 subunit E1)
- PACSIN2 (protein kinase C and casein kinase substrate in neurons 2)
- ATP6V1A (ATPase H+ transporting V1 subunit A)
- ARL1 (ARF like GTPase 1)
- ATP6V1C1 (ATPase H+ transporting V1 subunit C1)
- CDK2 (cyclin dependent kinase 2)
- TOPBP1 (DNA topoisomerase II binding protein 1)
- PLEKHO2 (pleckstrin homology domain containing O2)
- RAB32 (RAB32, member RAS oncogene family)
- STX7 (syntaxin 7)
- STUB1 (STIP1 homology and U-box containing protein 1)
- KIAA0930 (KIAA0930)
- IVNS1ABP (influenza virus NS1A binding protein)
- IGSF8 (immunoglobulin superfamily member 8)
- RAB7A (RAB7A, member RAS oncogene family)
- WASL (WASP like actin nucleation promoting factor)
- NEDD4L (NEDD4 like E3 ubiquitin protein ligase)
- MYO1D (myosin ID)
- NUP50 (nucleoporin 50)
- AKR1E2 (aldo-keto reductase family 1 member E2)
- PIGG (phosphatidylinositol glycan anchor biosynthesis class G (EMM blood group))
- ACY1 (aminoacylase 1)
- DIP2B (DIP2 acetate--CoA ligase B (putative))
- ATOX1 (antioxidant 1 copper chaperone)
- HADHA (hydroxyacyl-CoA dehydrogenase trifunctional multienzyme complex subunit alpha)
- MIEF1 (mitochondrial elongation factor 1)
- PHLDA2 (pleckstrin homology like domain family A member 2)
- ACO2 (aconitase 2)
- NAP1L4 (nucleosome assembly protein 1 like 4)
- SYNGR1 (synaptogyrin 1)
- GSTP1 (glutathione S-transferase pi 1)
- DPP7 (dipeptidyl peptidase 7)
- C11orf16 (chromosome 11 open reading frame 16)
- FAM120B (family with sequence similarity 120 member B)
- MICAL1 (microtubule associated monooxygenase, calponin and LIM domain containing 1)
- ASAH1 (N-acylsphingosine amidohydrolase 1)
- CLCN7 (Cl-/H+ antiporter 7)
- DOCK7 (dedicator of cytokinesis 7)
- FIS1 (fission, mitochondrial 1)
- MLPH (melanophilin)
- EPHA2 (EPH receptor A2)
- RARS2 (arginyl-tRNA synthetase 2, mitochondrial)

Lower abundance (99):
SRSF1, KIFC3, NCS1, CSTF3, KLF16, RAP1GDS1, TGFB1I1, CEP44, PARD3, HNRNPA2B1, HNRNPC, TOM1L2, VCAN, DMAP1, CIP2A, DNLZ, CPSF7, GPR179, REL, RPTOR, TXLNG, NDUFA7, AHCTF1, TXNDC15, TRA2A,
FABP5P11, PDLIM1, RBM10, HSPG2, LYN, BAD, CALCOCO2, FOXP1, SF3B5, INTS7, ATG2B, CBFA2T2, NCOR1, CNTRL, NIPBL, THUMPD1, UPF2, SNW1, BPTF, ZC3H8, FOXRED1, MRPL35, ETV6, PDF, CNTN5,
NSRP1, PHC3, SNX15, PODXL, RHPN2, WDR18, CWC25, ZNF281, SORBS1, COX8A, HNRNPH2, SLC35D3, PRPS1, CGN, MUC5B, TNPO2, C18orf63, BKGD, ERH, EBP, MCEE, KAT8, SPOUT1, TRO, SYF2,
MED30, WIPI2, NADK2, ISY1, FMNL2, ZNF48, DDX59, BCL7C, SUN5, FAM32A, RBMX, CREB1, SRSF7, GPATCH8, TRNT1, ERCC2, ADAM17, DDX49, HNRNPU, RP2, ECT2, CCDC127, ITGAL, ADK

Link: https://cellmodelpassports.sanger.ac.uk/passports/SIDM00337
